presynapse to nucleus signaling pathway
Mus musculus, Gene Ontology annotations

The series of molecular signals that conveys information from the presynapse to the nucleus via cytoskeletal transport of a protein from a presynapse to the component to the nucleus where it affects biochemical processes that occur in the nucleus (e.g DNA transcription, mRNA splicing, or DNA/histone modifications).

Identifier: GO:0099526
Synonyms: presynaptic signaling to nucleus
Parent terms: is a presynaptic signal transduction
Aspect: biological process
Evidence codes: ISO sequence orthology

Genes annotated directly (1):
- Ctbp1 (C-terminal binding protein 1): involved in, ISO
